Organism: Macaca mulatta
Source: Gene Ontology annotations
Aspect: biological process
Evidence codes: IBA biological aspect of ancestor; IDA direct assay; IEA electronic annotation

Genes annotated directly (4):
- PIM3 (Pim-3 proto-oncogene, serine/threonine kinase): involved in, IEA; IBA
- FOXM1 (forkhead box M1): involved in, IEA; IBA
- AFAP1L2 (actin filament associated protein 1 like 2): involved in, IEA; IBA
- TTC28 (tetratricopeptide repeat domain 28): acts upstream of or within, IDA PMID:23036704 | involved in, IEA

Genes annotated directly: involved in, IEA (20):
- SDCBP (syndecan binding protein)
- BRD7 (bromodomain containing 7)
- HNRNPU (heterogeneous nuclear ribonucleoprotein U)
- MCIDAS
- THAP1 (THAP domain containing 1)
- IQGAP1 (IQ motif containing GTPase activating protein 1)
- NEK9 (NIMA related kinase 9)
- ZNF10 (zinc finger protein 10)
- GMNN (geminin DNA replication inhibitor)
- PLK1 (polo like kinase 1)
- TTLL12 (tubulin tyrosine ligase like 12)
- STOX1 (storkhead box 1)
- RB1 (RB transcriptional corepressor 1)
- SIK1 (salt inducible kinase 1)
- FBXO5 (F-box protein 5)
- XPC (XPC complex subunit, DNA damage recognition and repair factor)
- SIRT1 (sirtuin 1)
- CDKN1A (cyclin dependent kinase inhibitor 1A)
- CDK10 (cyclin dependent kinase 10)
- NEK7 (NIMA related kinase 7)

Genes annotated directly: involved in, IBA (9):
- PIM2 (Pim-2 proto-oncogene, serine/threonine kinase)
- DLGAP5 (DLG associated protein 5)
- CDK5RAP3 (CDK5 regulatory subunit associated protein 3)
- HERC1 (HECT and RLD domain containing E3 ubiquitin protein ligase family member 1)
- RCC1 (regulator of chromosome condensation 1)
- CDC26
- RPRM (reprimo, TP53 dependent G2 arrest mediator homolog)
- MASTL (microtubule associated serine/threonine kinase like)
- YWHAE (tyrosine 3-monooxygenase/tryptophan 5-monooxygenase activation protein epsilon)

Genes annotated directly: involved in, IBA; IEA (4):
A0A5F8A759 CYLD INTS13 PIM1

Further genes annotated to more specific terms (289):
EREG, CCNE1, PPP1R10, TFDP3, LSM10, RGS22, EGF, IL1B, E2F7, RBM46, DTL, CDC16, CDC6, RAD17, BRINP3, Q9BDM6, DLG1, ZFYVE19, HSF1, CDKN1C, SPHK1, NOP53, CDK4, ANAPC5, FBXW5,
CCDC8, PPP2R5D, CDK5RAP2, AVEN, RPTOR, TPR, MAD1L1, INHBA, TTK, BRSK1, BABAM2, RAD9A, TSNAX, RFWD3, KLHL18, CHFR, A0A1D5QGH4, GEN1, APPL2, CPSF3, CTNNB1, ZFP36L2, CDC14A, BORA, OBSL1,
NHERF1, TICRR, GTPBP4, CCND3, RIOK2, PDIK1L, ABRAXAS1, PDGFB, MNAT1, MUS81, NME6, A0A5F8A153, DBF4B, UIMC1, EDN1, DYNC1LI1, TRIP13, CDK2AP2, PLCB1, WEE1, RAD9B, SKA3, PLK3, AMBRA1, RINT1,
KNTC1, MRNIP, SOX7, KIF14, RPS27L, A0A1D5QZV0, SKA1, NBN, ATM, RGCC, NABP1, INTS3, KMT2E, ADAM17, RBL1, PSME3, CDC7, DDB1, CUL3, FBXO31, CDC25A, TNF, FZD3, LOC709988, CHMP4C,
CCNB1, LOC716070, ZNF655, CCND2, CAV2, TAOK2, PTPN6, UBE2C, CDC14B, A0A5F8AGB5, GPR132, RRM2, ZNF207, UBD, CD28, SPDL1, NEK6, MTBP, PSME1, IGF1, ANAPC7, TAL1, MRE11, NDC80, TIMELESS,
NSMCE2, TGFA, MBLAC1, CDKN2D, KANK2, MDM4, IL1A, ZNF830, DDX3X, STK35, VPS4A, EIF4EBP1, CPAP, CDKN2C, FOXN3, TIGAR, ZWILCH, DCUN1D3, ETAA1, INO80, USP2, MEIS2, NABP2, IER3, BRCC3,
PTPN3, SNTB2, LSM11, MEIOC, MBTPS1, HECW2, APPL1, LRP5, IGF2, ERCC2, FHL1, EIF4G1, PRP4K, PRKDC, RDX, EIF4E, GAS1, CDC14C, LCMT1, LAMTOR1, PRAP1, RRM1, CDKN1B, RCC2, PKMYT1,
WAC, VPS4B, CCNH, EME1, ZFP36L1, RPA2, RBL2, EDN3, RAD51B, USP44, BMP7, INSR, BUB1, CDK7, ANAPC15, PLK5, ASNS, BMP4, DACT1, TAOK3, FGF10, KLF4, NAE1, RRM2B, ANAPC4,
BRINP1, ERCC3, AIF1, RAD51C, F7EBI3, MAP3K20, HEXIM2, RPP21, TP53, ATR, CDC25C, MKI67, FOXA1, CENPE, CDCA2, GPNMB, CHEK2, MIIP, TIPIN, MDM2, TRIM35, INIP, EPGN, RAD21, CDC23,
CENPF, CUL7, NUP62, BUB3, LGMN, HES1, BTC, MAD2L1BP, ANAPC11, SASS6, TEX14, TOPBP1, ANKRD17, CDK1, TAOK1, RPS6KB1, CCND1, BUB1B, CCNE2, APC, FOXC1, ZW10, SETMAR, ACVR1, TOM1L2,
HASPIN, FZR1, CUL9, HECA, BRINP2, ADAMTS1, RAB11A, YTHDC2, ANGEL2, DONSON, TOM1L1, USP22, TFAP4, PKN2, BLM, BRCA1, SMOC2, CLSPN, BABAM1, PDGFRB, INS, TM4SF5, PRKCA, STIL, TFDP1,
MAD2L1, SDE2, ZWINT, EME2, CDC20, MARK3, XRCC3, IK, CDC25B, CRLF3, ATF2, CCDC57, NKX3-1, CDC73

GO term: regulation of mitotic cell cycle
Any process that modulates the rate or extent of progress through the mitotic cell cycle.
Identifier: GO:0007346
Synonyms: mitotic cell cycle modulation; mitotic cell cycle regulation; modulation of mitotic cell cycle progression; regulation of mitotic cell cycle progression; regulation of progression through mitotic cell cycle
Parent terms: is a regulation of cell cycle
Regulates: regulates mitotic cell cycle
Child terms with annotated genes: regulation of mitotic nuclear division (82); regulation of mitotic cell cycle, embryonic (3); negative regulation of mitotic cell cycle (147); positive regulation of mitotic cell cycle (83); regulation of mitotic cell cycle phase transition (211); regulation of mitotic cell cycle DNA replication (1); regulation of mitotic spindle checkpoint (18); regulation of mitotic DNA damage checkpoint (2)
